# sensitive to 5-fluoroorotic acid

Organism: Schizosaccharomyces pombe
Source: PomBase single-locus phenotype annotations

A phenotype observed in the vegetative growth phase of the life cycle in which cells show increased sensitivity to 5-fluoroorotic acid (5-FOA). Cells stop growing (and may die) at a concentration of 5-FOA that allows wild type cells to grow.

Genes whose perturbation gives this phenotype (1):
- ura4 (orotidine 5'-phosphate decarboxylase Ura4): ura4+ (wild_type, Overexpression, cell growth assay) PMID:12172965

Identifier: FYPO:0006118
Synonyms: hypersensitive to 5-fluoroorotic acid; sensitive to 5-fluoroorotic acid during vegetative growth; sensitive to 5-FOA
Parent terms: is a increased sensitivity to chemical during vegetative growth
